GO term: G2/MI transition of meiotic cell cycle
Species: Macaca mulatta
Database: Gene Ontology annotations
Description: The cell cycle process in which a cell progresses from meiotic G2 phase to M phase of meiosis I.
Identifier: GO:0008315
Synonyms: meiotic cell cycle G2/MI phase transition; meiotic G2/MI phase transition; meiotic G2/MI transition
Parent terms: is a meiotic cell cycle phase transition; is a cell cycle G2/M phase transition; is a meiosis I cell cycle process
Aspect: biological process
Evidence codes: IEA electronic annotation

Genes annotated directly (1):
- NDC80 (NDC80 kinetochore complex component): involved in, IEA
